microRNA set: Lymphoma b-cell
Species: Homo sapiens
Database: miEAA, MNDR precursor

microRNAs (50):
- hsa-mir-1180
- hsa-mir-1236
- hsa-mir-1247
- hsa-mir-1287
- hsa-mir-145
- hsa-mir-146a
- hsa-mir-150
- hsa-mir-155
- hsa-mir-15a
- hsa-mir-16-1
- hsa-mir-17
- hsa-mir-181a-1
- hsa-mir-181a-2
- hsa-mir-18a
- hsa-mir-193b
- hsa-mir-195
- hsa-mir-199a-1
- hsa-mir-199a-2
- hsa-mir-19a
- hsa-mir-19b-1
- hsa-mir-19b-2
- hsa-mir-20a
- hsa-mir-21
- hsa-mir-214
- hsa-mir-22
- hsa-mir-26b
- hsa-mir-29a
- hsa-mir-29b-1
- hsa-mir-29b-2
- hsa-mir-29c
- hsa-mir-30e
- hsa-mir-34a
- hsa-mir-511
- hsa-mir-545
- hsa-mir-582
- hsa-mir-589
- hsa-mir-600
- hsa-mir-611
- hsa-mir-619
- hsa-mir-627
- hsa-mir-635
- hsa-mir-641
- hsa-mir-654
- hsa-mir-662
- hsa-mir-769
- hsa-mir-9-1
- hsa-mir-9-2
- hsa-mir-92a-1
- hsa-mir-92a-2
- hsa-mir-935
